embryonic organ morphogenesis (GO:0048562)
Homo sapiens, miEAA, GO Annotations indirect mature

microRNAs (56):
hsa-miR-1-3p, hsa-miR-125b-5p, hsa-miR-1270, hsa-miR-133a-5p, hsa-miR-138-5p, hsa-miR-146a-3p, hsa-miR-1470, hsa-miR-155-5p, hsa-miR-185-5p, hsa-miR-186-5p, hsa-miR-1976, hsa-miR-19b-1-5p, hsa-miR-2114-3p, hsa-miR-2681-5p, hsa-miR-26b-5p, hsa-miR-299-5p, hsa-miR-29b-1-5p, hsa-miR-30a-5p, hsa-miR-3183, hsa-miR-3692-5p, hsa-miR-3909, hsa-miR-422a, hsa-miR-4263, hsa-miR-4306, hsa-miR-4531,
hsa-miR-4644, hsa-miR-4667-3p, hsa-miR-4723-3p, hsa-miR-4728-3p, hsa-miR-4766-5p, hsa-miR-4790-3p, hsa-miR-5003-3p, hsa-miR-505-5p, hsa-miR-5192, hsa-miR-544a, hsa-miR-576-5p, hsa-miR-6071, hsa-miR-6131, hsa-miR-620, hsa-miR-627-3p, hsa-miR-628-5p, hsa-miR-6738-3p, hsa-miR-6769b-3p, hsa-miR-6817-3p, hsa-miR-6819-3p, hsa-miR-6823-3p, hsa-miR-6828-3p, hsa-miR-6835-3p, hsa-miR-6845-3p, hsa-miR-6852-3p,
hsa-miR-6873-3p, hsa-miR-6877-3p, hsa-miR-7110-3p, hsa-miR-7111-3p, hsa-miR-7849-3p, hsa-miR-93-3p
